positive regulation of translational termination
Mus musculus, Gene Ontology annotations

Any process that activates or increases the frequency, rate or extent of translational termination.

Identifier: GO:0045905
Synonyms: up regulation of translational termination; up-regulation of translational termination; upregulation of translational termination
Parent terms: is a regulation of translational termination; is a positive regulation of protein-containing complex disassembly; is a positive regulation of translation
Regulates: positively regulates translational termination
Aspect: biological process
Evidence codes: IBA biological aspect of ancestor; IEA electronic annotation; ISO sequence orthology; ISS sequence or structural similarity

Genes annotated directly (1):
- Jmjd4 (jumonji domain containing 4): involved in, ISS; IBA; IEA; ISO
